Curated Gene Ontology annotations of one organism
Evidence codes: EXP inferred from experiment; ISS sequence or structural similarity

extracellular region (cellular component, GO:0005576)
- XYN3 (Endo-1,4-beta-xylanase 3): located in, EXP PMID:29740799
- XYN1 (Endo-1,4-beta-xylanase 1): located in, EXP PMID:29740799
- LPMO9A (AA9 family lytic polysaccharide monooxygenase A): located in, ISS
- fae1 (Feruloyl esterase 1): located in, EXP PMID:31792788

alpha-L-arabinofuranosidase activity (molecular function, GO:0046556)
- ABF62C (Alpha-L-arabinofuranosidase C): enables, EXP PMID:38228212
- ABF62A (Alpha-L-arabinofuranosidase A): enables, ISS

endo-1,4-beta-xylanase activity (molecular function, GO:0031176)
- XYN3: enables, EXP PMID:29740799
- XYN1: enables, EXP PMID:38228212; enables, EXP PMID:29740799

Organism: Penicillium parvum
